lung adenocarcinoma
Mus musculus, miEAA, MNDR mature

microRNAs (10):
- mmu-miR-203-3p
- mmu-miR-15a-3p
- mmu-miR-19b-3p
- mmu-miR-295-5p
- mmu-miR-141-3p
- mmu-miR-615-5p
- mmu-miR-483-5p
- mmu-miR-30e-5p
- mmu-miR-378a-3p
- mmu-miR-294-3p
